gamma-secretase complex
Rattus norvegicus, Gene Ontology annotations

A protein complex that has aspartic-type endopeptidase activity and contains a presenilin catalytic subunit (either PSEN1 or PSEN2), an APH1 subunit (multiple genes and splice variants exist), nicastrin (NCT), and presenilin enhancer (aka PEN-2 or Psenen), as the core complex. Variants of the complex with different subunit compositions differ in localization and specific substrates. Additionally, variants of the complex exist that contain a additional regulatory subunit as well as the four core subunits; known regulatory subunits include gamma-secretase-activating protein (aka gSAP), TMP1 (aka TMED10), and CD147 antigen (aka basigin). Gamma-secretase cleaves type I transmembrane protein substrates, including the cell surface receptor Notch and the amyloid-beta precursor protein.

Identifier: GO:0070765
Synonyms: presenilin complex
Parent terms: is a plasma membrane protein complex; is a catalytic complex
Aspect: cellular component
Evidence codes: IBA biological aspect of ancestor; IDA direct assay; IEA electronic annotation; ISO sequence orthology; ISS sequence or structural similarity

Genes annotated directly (9):
- Psenen (presenilin enhancer gamma secretase subunit): part of, ISS; IBA; IEA; ISO
- Psen1 (presenilin 1): part of, ISS; IBA; IEA; ISO
- Psen2 (presenilin 2): part of, IBA; IEA; ISO
- Tmed10 (transmembrane p24 trafficking protein 10): part of, IDA PMID:19754663; ISO
- Aph1b (aph-1 homolog B, gamma secretase subunit): part of, IEA; ISO
- Aph1bl2 (aph-1 homolog B, gamma secretase subunit like 2): part of, IEA
- Aph1a (aph-1A gamma-secretase subunit): part of, IEA; ISO
- Ncstn (nicastrin): part of, ISS; IEA; ISO
- Ca14 (carbonic anhydrase 14): part of, IBA
